GO0007596 blood coagulation
Homo sapiens, miEAA, miRWalk GO mature

microRNAs (261):
hsa-let-7a-5p, hsa-let-7b-3p, hsa-let-7b-5p, hsa-let-7c-5p, hsa-let-7d-5p, hsa-let-7e-5p, hsa-let-7f-5p, hsa-let-7g-5p, hsa-miR-1-3p, hsa-miR-100-5p, hsa-miR-101-3p, hsa-miR-103a-3p, hsa-miR-106a-5p, hsa-miR-106b-3p, hsa-miR-106b-5p, hsa-miR-107, hsa-miR-10a-5p, hsa-miR-10b-5p, hsa-miR-1180-3p, hsa-miR-122-5p, hsa-miR-1226-3p, hsa-miR-1227-3p, hsa-miR-1229-3p, hsa-miR-1236-3p, hsa-miR-124-3p,
hsa-miR-125a-5p, hsa-miR-125b-5p, hsa-miR-126-3p, hsa-miR-1260b, hsa-miR-128-3p, hsa-miR-1285-3p, hsa-miR-129-1-3p, hsa-miR-1295a, hsa-miR-1296-5p, hsa-miR-1301-3p, hsa-miR-1303, hsa-miR-1307-3p, hsa-miR-130a-3p, hsa-miR-130b-3p, hsa-miR-130b-5p, hsa-miR-132-3p, hsa-miR-133a-3p, hsa-miR-134-5p, hsa-miR-135a-5p, hsa-miR-137-3p, hsa-miR-138-5p, hsa-miR-140-3p, hsa-miR-140-5p, hsa-miR-141-3p, hsa-miR-142-3p,
hsa-miR-143-3p, hsa-miR-144-3p, hsa-miR-145-5p, hsa-miR-146a-5p, hsa-miR-146b-3p, hsa-miR-146b-5p, hsa-miR-147a, hsa-miR-148b-3p, hsa-miR-149-3p, hsa-miR-149-5p, hsa-miR-150-5p, hsa-miR-151a-5p, hsa-miR-155-5p, hsa-miR-15a-5p, hsa-miR-15b-5p, hsa-miR-16-5p, hsa-miR-17-3p, hsa-miR-17-5p, hsa-miR-181a-5p, hsa-miR-181b-5p, hsa-miR-181c-5p, hsa-miR-181d-5p, hsa-miR-182-5p, hsa-miR-183-5p, hsa-miR-185-5p,
hsa-miR-186-3p, hsa-miR-186-5p, hsa-miR-18a-3p, hsa-miR-18a-5p, hsa-miR-191-5p, hsa-miR-1914-3p, hsa-miR-1915-5p, hsa-miR-192-5p, hsa-miR-193a-3p, hsa-miR-193b-3p, hsa-miR-194-5p, hsa-miR-195-5p, hsa-miR-196a-5p, hsa-miR-196b-5p, hsa-miR-197-3p, hsa-miR-198, hsa-miR-199a-3p, hsa-miR-199a-5p, hsa-miR-19a-3p, hsa-miR-19b-3p, hsa-miR-200a-3p, hsa-miR-200b-3p, hsa-miR-200c-3p, hsa-miR-203a-3p, hsa-miR-204-5p,
hsa-miR-205-5p, hsa-miR-20a-5p, hsa-miR-20b-5p, hsa-miR-21-5p, hsa-miR-210-3p, hsa-miR-211-5p, hsa-miR-214-3p, hsa-miR-215-5p, hsa-miR-216a-5p, hsa-miR-217-5p, hsa-miR-218-5p, hsa-miR-22-3p, hsa-miR-221-3p, hsa-miR-222-3p, hsa-miR-223-3p, hsa-miR-224-5p, hsa-miR-23a-3p, hsa-miR-23b-3p, hsa-miR-24-2-5p, hsa-miR-24-3p, hsa-miR-25-3p, hsa-miR-25-5p, hsa-miR-26a-5p, hsa-miR-26b-5p, hsa-miR-27a-3p,
hsa-miR-27b-3p, hsa-miR-28-5p, hsa-miR-296-3p, hsa-miR-29a-3p, hsa-miR-29b-3p, hsa-miR-29c-3p, hsa-miR-301a-3p, hsa-miR-302a-3p, hsa-miR-302b-3p, hsa-miR-302c-3p, hsa-miR-302d-3p, hsa-miR-30a-3p, hsa-miR-30a-5p, hsa-miR-30b-5p, hsa-miR-30c-1-3p, hsa-miR-30c-5p, hsa-miR-30d-5p, hsa-miR-30e-3p, hsa-miR-30e-5p, hsa-mir-31, hsa-miR-31-3p, hsa-miR-31-5p, hsa-miR-3157-5p, hsa-miR-3176, hsa-miR-32-5p,
hsa-miR-3200-3p, hsa-miR-320a-3p, hsa-miR-320b, hsa-miR-320c, hsa-miR-324-3p, hsa-miR-324-5p, hsa-miR-326, hsa-miR-328-3p, hsa-miR-330-3p, hsa-miR-330-5p, hsa-miR-331-3p, hsa-miR-335-5p, hsa-miR-337-3p, hsa-miR-339-5p, hsa-miR-33a-5p, hsa-miR-340-3p, hsa-miR-340-5p, hsa-miR-342-3p, hsa-miR-342-5p, hsa-miR-346, hsa-miR-34a-5p, hsa-miR-34b-3p, hsa-miR-34b-5p, hsa-miR-34c-5p, hsa-miR-361-5p,
hsa-miR-3619-5p, hsa-miR-362-3p, hsa-miR-3620-3p, hsa-miR-365a-3p, hsa-miR-372-3p, hsa-miR-373-3p, hsa-miR-375-3p, hsa-miR-376a-3p, hsa-miR-376a-5p, hsa-miR-377-3p, hsa-miR-378a-3p, hsa-miR-378a-5p, hsa-miR-380-5p, hsa-miR-383-5p, hsa-miR-3934-5p, hsa-miR-3943, hsa-miR-409-3p, hsa-miR-421, hsa-miR-423-3p, hsa-miR-423-5p, hsa-miR-424-5p, hsa-miR-425-5p, hsa-miR-429, hsa-miR-433-3p, hsa-miR-449a,
hsa-miR-449b-5p, hsa-miR-449c-5p, hsa-miR-451a, hsa-miR-454-3p, hsa-miR-455-3p, hsa-miR-483-5p, hsa-miR-484, hsa-miR-485-5p, hsa-miR-489-3p, hsa-miR-500a-5p, hsa-miR-503-5p, hsa-miR-504-5p, hsa-miR-505-3p, hsa-miR-518b, hsa-miR-519a-3p, hsa-miR-520c-3p, hsa-miR-520g-3p, hsa-miR-520h, hsa-miR-532-3p, hsa-miR-559, hsa-miR-589-3p, hsa-miR-590-3p, hsa-miR-605-5p, hsa-miR-608, hsa-miR-612,
hsa-miR-615-3p, hsa-miR-616-3p, hsa-miR-622, hsa-miR-626, hsa-miR-629-5p, hsa-miR-633, hsa-miR-644a, hsa-miR-652-3p, hsa-miR-661, hsa-miR-671-3p, hsa-miR-671-5p, hsa-miR-7-5p, hsa-miR-708-3p, hsa-miR-744-3p, hsa-miR-744-5p, hsa-miR-760, hsa-miR-765, hsa-miR-766-3p, hsa-miR-769-3p, hsa-miR-769-5p, hsa-miR-877-3p, hsa-miR-877-5p, hsa-miR-885-5p, hsa-miR-9-3p, hsa-miR-9-5p,
hsa-miR-92a-3p, hsa-miR-92b-3p, hsa-miR-93-3p, hsa-miR-93-5p, hsa-miR-935, hsa-miR-941, hsa-miR-96-5p, hsa-miR-98-5p, hsa-miR-99a-5p, hsa-miR-99b-3p, hsa-miR-99b-5p
